Organism: Caenorhabditis elegans
Source: Alliance of Genome Resources disease annotations
Evidence codes: IEA electronic annotation

Associated genes (1):
- cox-11 (Cytochrome c oxidase assembly protein COX11, mitochondrial): implicated via orthology, IEA based on COX11 (Hsa), COX11 (Sce)

Disease: mitochondrial complex IV deficiency nuclear type 23
A cytochrome-c oxidase deficiency disease characterized by infantile onset encephalopathy that has material basis in homozygous mutation in the COX11 gene on chromosome 17q22.
Identifier: DOID:0070485
Synonyms: MC4DN23
Parent terms: is a autosomal recessive disease; is a cytochrome-c oxidase deficiency disease
